Organism: Rattus norvegicus
Source: Gene Ontology annotations
Aspect: cellular component
Evidence codes: IDA direct assay

Genes annotated directly (1):
- Ckmt1 (creatine kinase, mitochondrial 1): located in, IDA PMID:1998693

GO term: mitochondrial inner-outer membrane contact site
Sites of close apposition of the inner and outer mitochondrial membrane.
Identifier: GO:0044289
Parent terms: is a organelle membrane contact site; part of mitochondrial membrane
